# PMC4241130 F2

Organism: Homo sapiens
Source: Enrichr library PFOCR Pathways 2023
Set type: genes read from a pathway figure of a published paper
Resource: https://pfocr.wikipathways.org/

Genes (11):
- ACAA1 (acetyl-CoA acyltransferase 1)
- ACAA1A
- ACAA2 (acetyl-CoA acyltransferase 2)
- ACADM (acyl-CoA dehydrogenase medium chain)
- ACAN (aggrecan)
- ACSBG2 (acyl-CoA synthetase bubblegum family member 2)
- ACSL6 (acyl-CoA synthetase long chain family member 6)
- AUH (AU RNA binding methylglutaconyl-CoA hydratase)
- HADH (hydroxyacyl-CoA dehydrogenase)
- SDS (serine dehydratase)
- SLC27A6 (solute carrier family 27 member 6)

Study: PMC4241130
